Phenotype: resistance to chemicals: decreased (CG-1521) (part 2 of 2)
Species: Saccharomyces cerevisiae S288C
Database: Saccharomyces Genome Database phenotype annotations
Parent terms: is a resistance to chemicals: decreased

Genes whose perturbation gives this phenotype, continued:
- PMP1: null, systematic mutation set PMID:24968945
- PMR1: null, systematic mutation set PMID:24968945
- POC4: null, systematic mutation set PMID:24968945
- POM33: null, systematic mutation set PMID:24968945
- POP2: null, systematic mutation set PMID:24968945
- POR1: null, systematic mutation set PMID:24968945
- POS5: null, systematic mutation set PMID:24968945
- PPG1: null, systematic mutation set PMID:24968945
- PPH3: null, systematic mutation set PMID:24968945
- PPT2: null, systematic mutation set PMID:24968945
- PPZ1: null, systematic mutation set PMID:24968945
- PRO1: null, systematic mutation set PMID:24968945
- PSK2: null, systematic mutation set PMID:24968945
- PSP2: null, systematic mutation set PMID:24968945
- PTC1: null, systematic mutation set PMID:24968945
- PTC6: null, systematic mutation set PMID:24968945
- PTH1: null, systematic mutation set PMID:24968945
- PTK2: null, systematic mutation set PMID:24968945
- PUN1: null, systematic mutation set PMID:24968945
- PUS7: null, systematic mutation set PMID:24968945
- PYK2: null, systematic mutation set PMID:24968945
- QCR7 (ubiquinol--cytochrome-c reductase subunit 7): null, systematic mutation set PMID:24968945
- RAD10: null, systematic mutation set PMID:24968945
- RAD17 (Rad17p): null, systematic mutation set PMID:24968945
- RAD27: null, systematic mutation set PMID:24968945
- RAD4: null, systematic mutation set PMID:24968945
- RAD52 (recombinase RAD52): null, systematic mutation set PMID:24968945
- RAD54: null, systematic mutation set PMID:24968945
- RAD6: null, systematic mutation set PMID:24968945
- RAM1: null, systematic mutation set PMID:24968945
- RAV1: null, systematic mutation set PMID:24968945
- RBK1: null, systematic mutation set PMID:24968945
- RBS1: null, systematic mutation set PMID:24968945
- RCE1: null, systematic mutation set PMID:24968945
- RCY1: null, systematic mutation set PMID:24968945
- RDI1: null, systematic mutation set PMID:24968945
- RDL2: null, systematic mutation set PMID:24968945
- REC102: null, systematic mutation set PMID:24968945
- REE1: null, systematic mutation set PMID:24968945
- REG1: null, systematic mutation set PMID:24968945
- REH1: null, systematic mutation set PMID:24968945
- REI1: null, systematic mutation set PMID:24968945
- RGA2: null, systematic mutation set PMID:24968945
- RGD1: null, systematic mutation set PMID:24968945
- RGP1: null, systematic mutation set PMID:24968945
- RHB1: null, systematic mutation set PMID:24968945
- RHO2: null, systematic mutation set PMID:24968945
- RIB1: null, systematic mutation set PMID:24968945
- RIB4: null, systematic mutation set PMID:24968945
- RIC1: null, systematic mutation set PMID:24968945
- RIM1 (Rim1p): null, systematic mutation set PMID:24968945
- RIM101: null, systematic mutation set PMID:24968945
- RIM13 (Rim13p): null, systematic mutation set PMID:24968945
- RIM15: null, systematic mutation set PMID:24968945
- RIM20: null, systematic mutation set PMID:24968945
- RIM21: null, systematic mutation set PMID:24968945
- RIM9: null, systematic mutation set PMID:24968945
- RKM3: null, systematic mutation set PMID:24968945
- RKM5: null, systematic mutation set PMID:24968945
- RMD1: null, systematic mutation set PMID:24968945
- RMD6: null, systematic mutation set PMID:24968945
- RMD8: null, systematic mutation set PMID:24968945
- RMI1: null, systematic mutation set PMID:24968945
- RML2: null, systematic mutation set PMID:24968945
- RNR4: null, systematic mutation set PMID:24968945
- RNY1: null, systematic mutation set PMID:24968945
- ROX3: null, systematic mutation set PMID:24968945
- RPB4: null, systematic mutation set PMID:24968945
- RPB9: null, systematic mutation set PMID:24968945
- RPE1: null, systematic mutation set PMID:24968945
- RPL12B: null, systematic mutation set PMID:24968945
- RPL14A: null, systematic mutation set PMID:24968945
- RPL16B: null, systematic mutation set PMID:24968945
- RPL1B: null, systematic mutation set PMID:24968945
- RPL20B: null, systematic mutation set PMID:24968945
- RPL21A: null, systematic mutation set PMID:24968945
- RPL22A: null, systematic mutation set PMID:24968945
- RPL23B: null, systematic mutation set PMID:24968945
- RPL2B: null, systematic mutation set PMID:24968945
- RPL34B: null, systematic mutation set PMID:24968945
- RPL35B: null, systematic mutation set PMID:24968945
- RPL36A: null, systematic mutation set PMID:24968945
- RPL37B: null, systematic mutation set PMID:24968945
- RPL41B: null, systematic mutation set PMID:24968945
- RPL6A: null, systematic mutation set PMID:24968945
- RPL6B: null, systematic mutation set PMID:24968945
- RPL7B: null, systematic mutation set PMID:24968945
- RPL9A: null, systematic mutation set PMID:24968945
- RPN4: null, systematic mutation set PMID:24968945
- RPS0B: null, systematic mutation set PMID:24968945
- RPS10B (40S ribosomal protein eS10 RPS10B): null, systematic mutation set PMID:24968945
- RPS11B: null, systematic mutation set PMID:24968945
- RPS16A: null, systematic mutation set PMID:24968945
- RPS18A: null, systematic mutation set PMID:24968945
- RPS21B (40S ribosomal protein eS21 RPS21B): null, systematic mutation set PMID:24968945
- RPS22A: null, systematic mutation set PMID:24968945
- RPS25A (40S ribosomal protein eS25 RPS25A): null, systematic mutation set PMID:24968945
- RPS26B: null, systematic mutation set PMID:24968945
- RPS27B (40S ribosomal protein eS27 RPS27B): null, systematic mutation set PMID:24968945
- RPS29A: null, systematic mutation set PMID:24968945
- RPS4A: null, systematic mutation set PMID:24968945
- RPS6B: null, systematic mutation set PMID:24968945
- RPS8A: null, systematic mutation set PMID:24968945
- RPS9B: null, systematic mutation set PMID:24968945
- RQT4: null, systematic mutation set PMID:24968945
- RRG1: null, systematic mutation set PMID:24968945
- RRT12: null, systematic mutation set PMID:24968945
- RRT2: null, systematic mutation set PMID:24968945
- RSM19: null, systematic mutation set PMID:24968945
- RSM22: null, systematic mutation set PMID:24968945
- RSM27: null, systematic mutation set PMID:24968945
- RTC1: null, systematic mutation set PMID:24968945
- RTF1 (RNA polymerase-associated protein): null, systematic mutation set PMID:24968945
- RTG3: null, systematic mutation set PMID:24968945
- RTR2: null, systematic mutation set PMID:24968945
- RUD3: null, systematic mutation set PMID:24968945
- RVS161 (amphiphysin-like protein RVS161): null, systematic mutation set PMID:24968945
- RXT2: null, systematic mutation set PMID:24968945
- SAC1: null, systematic mutation set PMID:24968945
- SAC6 (fimbrin): null, systematic mutation set PMID:24968945
- SAF1: null, systematic mutation set PMID:24968945
- SAL1: null, systematic mutation set PMID:24968945
- SAM37: null, systematic mutation set PMID:24968945
- SAP30: null, systematic mutation set PMID:24968945
- SBH2: null, systematic mutation set PMID:24968945
- SCJ1: null, systematic mutation set PMID:24968945
- SCP160: null, systematic mutation set PMID:24968945
- SCS3: null, systematic mutation set PMID:24968945
- SDC1: null, systematic mutation set PMID:24968945
- SDH8: null, systematic mutation set PMID:24968945
- SDS24: null, systematic mutation set PMID:24968945
- SEC22: null, systematic mutation set PMID:24968945
- SEC28: null, systematic mutation set PMID:24968945
- SEI1 (seipin): null, systematic mutation set PMID:24968945
- SEY1: null, systematic mutation set PMID:24968945
- SFH5: null, systematic mutation set PMID:24968945
- SGF29 (Sgf29p): null, systematic mutation set PMID:24968945
- SGF73: null, systematic mutation set PMID:24968945
- SHE4: null, systematic mutation set PMID:24968945
- SHG1: null, systematic mutation set PMID:24968945
- SHM1: null, systematic mutation set PMID:24968945
- SIC1: null, systematic mutation set PMID:24968945
- SIF2: null, systematic mutation set PMID:24968945
- SIN3: null, systematic mutation set PMID:24968945
- SIZ1: null, systematic mutation set PMID:24968945
- SKA1: null, systematic mutation set PMID:24968945
- SKY1: null, systematic mutation set PMID:24968945
- SLA1 (cytoskeletal protein-binding protein SLA1): null, systematic mutation set PMID:24968945
- SLC1: null, systematic mutation set PMID:24968945
- SLG1: null, systematic mutation set PMID:24968945
- SLM1: null, systematic mutation set PMID:24968945
- SLM3: null, systematic mutation set PMID:24968945
- SLM4: null, systematic mutation set PMID:24968945
- SLM5: null, systematic mutation set PMID:24968945
- SLM6: null, systematic mutation set PMID:24968945
- SLT2: null, systematic mutation set PMID:24968945
- SLX5: null, systematic mutation set PMID:24968945
- SLX9 (Slx9p): null, systematic mutation set PMID:24968945
- SMI1: null, systematic mutation set PMID:24968945
- SMY2: null, systematic mutation set PMID:24968945
- SNA3: null, systematic mutation set PMID:24968945
- SND1: null, systematic mutation set PMID:24968945
- SND2: null, systematic mutation set PMID:24968945
- SND3: null, systematic mutation set PMID:24968945
- SNF1: null, systematic mutation set PMID:24968945
- SNF2: null, systematic mutation set PMID:24968945
- SNF4: null, systematic mutation set PMID:24968945
- SNF7: null, systematic mutation set PMID:24968945
- SNF8: null, systematic mutation set PMID:24968945
- SNQ2: null, systematic mutation set PMID:24968945
- SNT1: null, systematic mutation set PMID:24968945
- SNX4: null, systematic mutation set PMID:24968945
- SOD1: null, systematic mutation set PMID:24968945; null, systematic mutation set PMID:25755069
- SOD2: null, systematic mutation set PMID:24968945; null, systematic mutation set PMID:25755069
- SOK1 (Sok1p): null, systematic mutation set PMID:24968945
- SOK2: null, systematic mutation set PMID:24968945
- SPF1: null, systematic mutation set PMID:24968945
- SPO11: null, systematic mutation set PMID:24968945
- SPO75: null, systematic mutation set PMID:24968945
- SPS18: null, systematic mutation set PMID:24968945
- SPT20: null, systematic mutation set PMID:24968945
- SPT23: null, systematic mutation set PMID:24968945
- SPT3: null, systematic mutation set PMID:24968945
- SPT4: null, systematic mutation set PMID:24968945
- SPT7: null, systematic mutation set PMID:24968945
- SPT8: null, systematic mutation set PMID:24968945
- SRB5: null, systematic mutation set PMID:24968945
- SRF1 (phospholipase D regulator): null, systematic mutation set PMID:24968945
- SSD1: null, systematic mutation set PMID:24968945
- SSH1: null, systematic mutation set PMID:24968945
- SSK1: null, systematic mutation set PMID:24968945
- SSK2: null, systematic mutation set PMID:24968945
- SSM4: null, systematic mutation set PMID:24968945
- SSN3: null, systematic mutation set PMID:24968945
- SSO2 (syntaxin): null, systematic mutation set PMID:24968945
- SSP2: null, systematic mutation set PMID:24968945
- SSQ1: null, systematic mutation set PMID:24968945
- STE14: null, systematic mutation set PMID:24968945
- STO1: null, systematic mutation set PMID:24968945
- STP22: null, systematic mutation set PMID:24968945
- STV1: null, systematic mutation set PMID:24968945
- SUB1: null, systematic mutation set PMID:24968945; null, systematic mutation set PMID:25755069
- SUE1: null, systematic mutation set PMID:24968945
- SUM1: null, systematic mutation set PMID:24968945
- SWA2: null, systematic mutation set PMID:24968945
- SWC3: null, systematic mutation set PMID:24968945
- SWC5: null, systematic mutation set PMID:24968945
- SWD3 (Swd3p): null, systematic mutation set PMID:24968945
- SWE1: null, systematic mutation set PMID:24968945
- SWI3: null, systematic mutation set PMID:24968945
- SWI6: null, systematic mutation set PMID:24968945
- SWM2: null, systematic mutation set PMID:24968945
- SWR1: null, systematic mutation set PMID:24968945
- SYH1: null, systematic mutation set PMID:24968945
- SYS1: null, systematic mutation set PMID:24968945
- TAF14: null, systematic mutation set PMID:24968945
- TAT1: null, systematic mutation set PMID:24968945
- TCB2: null, systematic mutation set PMID:24968945
- TCD2: null, systematic mutation set PMID:24968945
- TCM62: null, systematic mutation set PMID:24968945
- TEF4: null, systematic mutation set PMID:24968945
- THO2: null, systematic mutation set PMID:24968945
- THP2: null, systematic mutation set PMID:24968945
- THR1: null, systematic mutation set PMID:24968945
- THR4: null, systematic mutation set PMID:24968945
- TIF4631: null, systematic mutation set PMID:24968945
- TIM18: null, systematic mutation set PMID:24968945
- TIR1: null, systematic mutation set PMID:24968945
- TIS11 (Tis11p): null, systematic mutation set PMID:24968945
- TMA46: null, systematic mutation set PMID:24968945
- TOD6: null, systematic mutation set PMID:24968945
- TOF2: null, systematic mutation set PMID:24968945
- TOM1: null, systematic mutation set PMID:24968945
- TOM70: null, systematic mutation set PMID:24968945
- TOM71: null, systematic mutation set PMID:24968945
- TOP1: null, systematic mutation set PMID:24968945
- TOP3 (DNA topoisomerase 3): null, systematic mutation set PMID:24968945
- TOS3: null, systematic mutation set PMID:24968945
- TPD3: null, systematic mutation set PMID:24968945
- TPK1: null, systematic mutation set PMID:24968945
- TPM1 (tropomyosin TPM1): null, systematic mutation set PMID:24968945
- TPS1: null, systematic mutation set PMID:24968945
- TPS2: null, systematic mutation set PMID:24968945
- TRF5: null, systematic mutation set PMID:24968945
- TRK1: null, systematic mutation set PMID:24968945
- TRM1: null, systematic mutation set PMID:24968945
- TRM9: null, systematic mutation set PMID:24968945
- TRP1: null, systematic mutation set PMID:24968945
- TRP2: null, systematic mutation set PMID:24968945
- TRP3: null, systematic mutation set PMID:24968945
- TRP4 (anthranilate phosphoribosyltransferase): null, systematic mutation set PMID:24968945
- TRP5: null, systematic mutation set PMID:24968945
- TSR3: null, systematic mutation set PMID:24968945
- TUP1: null, systematic mutation set PMID:24968945
- TVP15: null, systematic mutation set PMID:24968945
- TVP23: null, systematic mutation set PMID:24968945
- UBC5: null, systematic mutation set PMID:24968945
- UBC7: null, systematic mutation set PMID:24968945
- UBC8: null, systematic mutation set PMID:24968945
- UBI4: null, systematic mutation set PMID:24968945
- UBP1: null, systematic mutation set PMID:24968945
- UBP13: null, systematic mutation set PMID:24968945
- UBP14: null, systematic mutation set PMID:24968945
- UBP15: null, systematic mutation set PMID:24968945
- UBP3: null, systematic mutation set PMID:24968945
- UBP7: null, systematic mutation set PMID:24968945
- UBX2: null, systematic mutation set PMID:24968945
- UBX4: null, systematic mutation set PMID:24968945
- UFD2: null, systematic mutation set PMID:24968945
- UFD4 (putative ubiquitin-protein ligase UFD4): null, systematic mutation set PMID:24968945
- UGO1: null, systematic mutation set PMID:24968945
- UME1 (Ume1p): null, systematic mutation set PMID:24968945
- UMP1: null, systematic mutation set PMID:24968945
- UPS1: null, systematic mutation set PMID:24968945
- UPS2: null, systematic mutation set PMID:24968945
- URA2 (bifunctional carbamoylphosphate synthetase/aspartate transcarbamylase): null, systematic mutation set PMID:24968945
- URA4: null, systematic mutation set PMID:24968945
- URE2: null, systematic mutation set PMID:24968945
- USA1: null, systematic mutation set PMID:24968945
- USV1: null, systematic mutation set PMID:24968945
- VAC14: null, systematic mutation set PMID:24968945
- VAM3: null, systematic mutation set PMID:24968945
- VAM6: null, systematic mutation set PMID:24968945
- VAM7: null, systematic mutation set PMID:24968945
- VAN1: null, systematic mutation set PMID:24968945
- VID30: null, systematic mutation set PMID:24968945
- VMA1: null, systematic mutation set PMID:24968945
- VMA2: null, systematic mutation set PMID:24968945
- VMA21: null, systematic mutation set PMID:24968945
- VMA3: null, systematic mutation set PMID:24968945
- VMA4: null, systematic mutation set PMID:24968945
- VMA6: null, systematic mutation set PMID:24968945
- VMA8: null, systematic mutation set PMID:24968945
- VPH1: null, systematic mutation set PMID:24968945
- VPH2: null, systematic mutation set PMID:24968945
- VPS15: null, systematic mutation set PMID:24968945
- VPS20: null, systematic mutation set PMID:24968945
- VPS25: null, systematic mutation set PMID:24968945
- VPS28: null, systematic mutation set PMID:24968945
- VPS3: null, systematic mutation set PMID:24968945
- VPS34 (phosphatidylinositol 3-kinase VPS34): null, systematic mutation set PMID:24968945
- VPS36: null, systematic mutation set PMID:24968945
- VPS41: null, systematic mutation set PMID:24968945
- VPS45: null, systematic mutation set PMID:24968945
- VPS51: null, systematic mutation set PMID:24968945
- VPS52: null, systematic mutation set PMID:24968945
- VPS53: null, systematic mutation set PMID:24968945
- VPS54: null, systematic mutation set PMID:24968945
- VPS61: null, systematic mutation set PMID:24968945
- VPS63: null, systematic mutation set PMID:24968945
- VPS69: null, systematic mutation set PMID:24968945
- VPS71: null, systematic mutation set PMID:24968945
- VPS72 (Vps72p): null, systematic mutation set PMID:24968945
- VRL1: null, systematic mutation set PMID:24968945
- VRP1: null, systematic mutation set PMID:24968945
- VTC4: null, systematic mutation set PMID:24968945
- VTC5: null, systematic mutation set PMID:24968945
- VTS1: null, systematic mutation set PMID:24968945
- WHI5: null, systematic mutation set PMID:24968945
- XBP1: null, systematic mutation set PMID:24968945
- XDJ1: null, systematic mutation set PMID:24968945
- XRN1 (chromatin-binding exonuclease XRN1): null, systematic mutation set PMID:24968945
- XRS2: null, systematic mutation set PMID:24968945
- YAF9: null, systematic mutation set PMID:24968945
- YAL066W: null, systematic mutation set PMID:24968945
- YAP1: null, systematic mutation set PMID:24968945; null, systematic mutation set PMID:25755069
- YBL036C (pyridoxal phosphate homeostasis protein): null, systematic mutation set PMID:24968945
- YBL053W: null, systematic mutation set PMID:24968945
- YBL083C: null, systematic mutation set PMID:24968945
- YBL094C: null, systematic mutation set PMID:24968945
- YBL100C: null, systematic mutation set PMID:24968945
- YBP1: null, systematic mutation set PMID:24968945
- YBR012C: null, systematic mutation set PMID:24968945
- YBR099C: null, systematic mutation set PMID:24968945
- YBR174C: null, systematic mutation set PMID:24968945
- YBR197C: null, systematic mutation set PMID:24968945
- YBR209W: null, systematic mutation set PMID:24968945
- YBR225W: null, systematic mutation set PMID:24968945
- YBR259W: null, systematic mutation set PMID:24968945
- YBR277C: null, systematic mutation set PMID:24968945
- YBR284W: null, systematic mutation set PMID:24968945
- YCF1: null, systematic mutation set PMID:24968945
- YCL001W-A: null, systematic mutation set PMID:24968945
- YCL007C: null, systematic mutation set PMID:24968945
- YCL046W: null, systematic mutation set PMID:24968945
- YCR025C: null, systematic mutation set PMID:24968945
- YCR050C: null, systematic mutation set PMID:24968945
- YCR085W (uncharacterized protein): null, systematic mutation set PMID:24968945
- YCR087C-A: null, systematic mutation set PMID:24968945
- YCR087W: null, systematic mutation set PMID:24968945
- YDJ1 (type I HSP40 co-chaperone YDJ1): null, systematic mutation set PMID:24968945
- YDL032W: null, systematic mutation set PMID:24968945
- YDL109C (putative lipase): null, systematic mutation set PMID:24968945
- YDL118W: null, systematic mutation set PMID:24968945
- YDL144C: null, systematic mutation set PMID:24968945
- YDL162C: null, systematic mutation set PMID:24968945
- YDL172C: null, systematic mutation set PMID:24968945
- YDR008C: null, systematic mutation set PMID:24968945
- YDR010C: null, systematic mutation set PMID:24968945
- YDR048C: null, systematic mutation set PMID:24968945
- YDR199W: null, systematic mutation set PMID:24968945
- YDR269C: null, systematic mutation set PMID:24968945
- YDR271C: null, systematic mutation set PMID:24968945
- YDR290W: null, systematic mutation set PMID:24968945
- YDR417C: null, systematic mutation set PMID:24968945
- YDR491C: null, systematic mutation set PMID:24968945
- YEL045C: null, systematic mutation set PMID:24968945
- YER084W: null, systematic mutation set PMID:24968945
- YET3: null, systematic mutation set PMID:24968945
- YGK1: null, systematic mutation set PMID:24968945
- YGL042C: null, systematic mutation set PMID:24968945
- YGL088W: null, systematic mutation set PMID:24968945
- YGR011W: null, systematic mutation set PMID:24968945
- YGR054W: null, systematic mutation set PMID:24968945
- YGR064W: null, systematic mutation set PMID:24968945
- YGR069W: null, systematic mutation set PMID:24968945
- YGR122W: null, systematic mutation set PMID:24968945
- YGR127W: null, systematic mutation set PMID:24968945
- YHL005C: null, systematic mutation set PMID:24968945
- YHR033W (putative glutamate 5-kinase): null, systematic mutation set PMID:24968945
- YIL055C: null, systematic mutation set PMID:24968945
- YIL108W: null, systematic mutation set PMID:24968945
- YIL165C: null, systematic mutation set PMID:24968945
- YIM1: null, systematic mutation set PMID:24968945
- YJL135W: null, systematic mutation set PMID:24968945
- YJL152W: null, systematic mutation set PMID:24968945
- YJL175W: null, systematic mutation set PMID:24968945
- YJL193W: null, systematic mutation set PMID:24968945
- YJL211C: null, systematic mutation set PMID:24968945
- YJR018W: null, systematic mutation set PMID:24968945
- YJR038C: null, systematic mutation set PMID:24968945
- YJR056C: null, systematic mutation set PMID:24968945
- YJR124C: null, systematic mutation set PMID:24968945
- YKE2 (tubulin-binding prefolding complex subunit YKE2): null, systematic mutation set PMID:24968945
- YKL131W: null, systematic mutation set PMID:24968945
- YKU70: null, systematic mutation set PMID:24968945
- YLR111W: null, systematic mutation set PMID:24968945
- YLR124W: null, systematic mutation set PMID:24968945
- YLR171W: null, systematic mutation set PMID:24968945
- YLR177W: null, systematic mutation set PMID:24968945
- YLR334C: null, systematic mutation set PMID:24968945
- YLR374C: null, systematic mutation set PMID:24968945
- YLR400W: null, systematic mutation set PMID:24968945
- YME1: null, systematic mutation set PMID:24968945
- YML003W: null, systematic mutation set PMID:24968945
- YML009W-B: null, systematic mutation set PMID:24968945
- YML012C-A: null, systematic mutation set PMID:24968945
- YMR007W: null, systematic mutation set PMID:24968945
- YMR031W-A: null, systematic mutation set PMID:24968945
- YMR052C-A: null, systematic mutation set PMID:24968945
- YMR057C: null, systematic mutation set PMID:24968945
- YMR099C: null, systematic mutation set PMID:24968945
- YMR158W-B: null, systematic mutation set PMID:24968945
- YMR187C: null, systematic mutation set PMID:24968945
- YMR193C-A: null, systematic mutation set PMID:24968945
- YNL028W: null, systematic mutation set PMID:24968945
- YNL058C: null, systematic mutation set PMID:24968945
- YNL089C: null, systematic mutation set PMID:24968945
- YNL140C (uncharacterized protein): null, systematic mutation set PMID:24968945
- YNL171C: null, systematic mutation set PMID:24968945
- YNL296W: null, systematic mutation set PMID:24968945
- YNR048W: null, systematic mutation set PMID:24968945
- YOL037C: null, systematic mutation set PMID:24968945
- YOL046C: null, systematic mutation set PMID:24968945
- YOL050C: null, systematic mutation set PMID:24968945
- YOR082C: null, systematic mutation set PMID:24968945
- YOR170W: null, systematic mutation set PMID:24968945
- YOR186W: null, systematic mutation set PMID:24968945
- YOR200W: null, systematic mutation set PMID:24968945
- YOR289W (uncharacterized protein): null, systematic mutation set PMID:24968945
- YOR292C: null, systematic mutation set PMID:24968945
- YOR300W: null, systematic mutation set PMID:24968945
- YOR302W: null, systematic mutation set PMID:24968945
- YOR314W: null, systematic mutation set PMID:24968945
- YOR325W: null, systematic mutation set PMID:24968945
- YOR333C: null, systematic mutation set PMID:24968945
- YOS9: null, systematic mutation set PMID:24968945
- YPC1: null, systematic mutation set PMID:24968945
- YPK3: null, systematic mutation set PMID:24968945
- YPK9 (putative acid anhydride hydrolase): null, systematic mutation set PMID:24968945
- YPL077C: null, systematic mutation set PMID:24968945
- YPR089W: null, systematic mutation set PMID:24968945
- YPR123C: null, systematic mutation set PMID:24968945
- YPT10 (Rab family GTPase YPT10): null, systematic mutation set PMID:24968945
- YPT6: null, systematic mutation set PMID:24968945
- YPT7 (Rab family GTPase YPT7): null, systematic mutation set PMID:24968945
- YRR1: null, systematic mutation set PMID:24968945
- YSA1: null, systematic mutation set PMID:24968945
- ZAP1: null, systematic mutation set PMID:24968945
- ZIP2: null, systematic mutation set PMID:24968945
